# ut3 posterior

Organism: Caenorhabditis elegans
Source: WormBase anatomy annotations

ut3 of posterior gonad arm.

Genes expressed here (1):
- ina-1 (Integrin alpha ina-1): WBPaper00050256

Identifier: WBbt:0008163
Parent terms: is a ut3
